Organism: Mus musculus
Source: Gene Ontology annotations
Aspect: biological process
Evidence codes: IBA biological aspect of ancestor; IEA electronic annotation; ISO sequence orthology; ISS sequence or structural similarity

Genes annotated directly (2):
- Dkc1 (dyskeratosis congenita 1, dyskerin): involved in, ISS; IEA; ISO
- Tsr3 (TSR3 20S rRNA accumulation): involved in, IBA; IEA; ISO

Genes annotated directly: involved in, IBA (4):
Rpusd1 Rpusd2 Rpusd3 Rpusd4

GO term: enzyme-directed rRNA pseudouridine synthesis
The intramolecular conversion of uridine to pseudouridine during ribosome biogenesis where the enzyme specifies the site that becomes pseudouridylated without using a guide RNA.
Identifier: GO:0000455
Parent terms: is a rRNA pseudouridine synthesis
